PMC9279158-41588 2022 1100 MOESM3 ESM.xlsx-Supplementary Table 4-Tian KRAS Mut DOWN
Homo sapiens, Enrichr library Rummagene signatures

Study: PMC9279158
Set type: gene sets mined from supplementary tables of open-access papers
Resource: https://rummagene.com/

Labelled down (26):
APBB1, ASXL1, CNNM3, CYP27A1, EDN3, ENPP1, FADS3, FITM2, GNAS, HNF4A, MYO7A, OIT3, PIGU, PLA2G12B, PLAGL2, POFUT1, PXMP4, SLC22A4, SLC26A2, SLC5A6, SNTA1, SNX21, SORBS1, STARD3, TP53INP2,
ZNF853
